Structure: nucleus of darkschewitsch
Species: Mus musculus
Database: Alliance of Genome Resources curated wild-type expression
Identifier: EMAPA:35597
Parent terms: is a brainstem nucleus; part of midbrain tegmentum
Aspect: anatomical structure

Genes expressed here (3):
- Adam11 (a disintegrin and metallopeptidase domain 11): (TS28, RNA in situ) PMID:12088751
- Med1 (mediator complex subunit 1): (TS28, RNA in situ) PMID:12270043
- Npc1 (NPC intracellular cholesterol transporter 1): (TS28, RNA in situ) PMID:10936208
